Organism: Mus musculus
Source: Alliance of Genome Resources disease annotations
Evidence codes: IEA electronic annotation

Associated genes (2):
- Abcb1b (ATP-binding cassette, sub-family B member 1B): marker via orthology, IEA based on ABCB1 (Hsa)
- Abcb1a (ATP-binding cassette, sub-family B member 1A): marker via orthology, IEA based on ABCB1 (Hsa)

Disease: familial temporal lobe epilepsy 3
A temporal lobe epilepsy characterized by simple or complex partial seizures often accompanied by intense feelings of deja or altered awareness and that has material basis in variation in the chromosome region 4q13.2-q21.3.
Identifier: DOID:0060750
Synonyms: epilepsy, familial mesial temporal lobe; ETL3; FMTLE
Parent terms: is a autosomal dominant disease; is a temporal lobe epilepsy; is a Drug Resistant Epilepsy
